palmitoyltransferase activity
Macaca mulatta, Gene Ontology annotations

Catalysis of the transfer of a palmitoyl (CH3-[CH2]14-CO-) group to an acceptor molecule.

Identifier: GO:0016409
Parent terms: is a acyltransferase activity, transferring groups other than amino-acyl groups
Child terms with annotated genes: O-palmitoyltransferase activity (5); C-palmitoyltransferase activity (4); protein-cysteine S-palmitoyltransferase activity (27)
Aspect: molecular function
Evidence codes: IBA biological aspect of ancestor; IEA electronic annotation

Genes annotated directly (4):
- ZDHHC5 (zinc finger DHHC-type palmitoyltransferase 5): enables, IBA; IEA
- ZDHHC8 (zinc finger DHHC-type palmitoyltransferase 8): enables, IEA; IBA
- HHAT (hedgehog acyltransferase): enables, IBA; IEA
- ZDHHC16 (zinc finger DHHC-type palmitoyltransferase 16): enables, IEA; IBA

Genes annotated directly: enables, IEA (19):
- ZDHHC1 (zinc finger DHHC-type containing 1)
- ZDHHC12 (zinc finger DHHC-type palmitoyltransferase 12)
- ZDHHC13 (zinc finger DHHC-type palmitoyltransferase 13)
- ZDHHC14 (zinc finger DHHC-type palmitoyltransferase 14)
- ZDHHC15 (zinc finger DHHC-type palmitoyltransferase 15)
- ZDHHC17 (zinc finger DHHC-type palmitoyltransferase 17)
- ZDHHC18 (zinc finger DHHC-type palmitoyltransferase 18)
- ZDHHC19 (zinc finger DHHC-type palmitoyltransferase 19)
- ZDHHC2 (zinc finger DHHC-type palmitoyltransferase 2)
- ZDHHC20 (zinc finger DHHC-type palmitoyltransferase 20)
- ZDHHC21 (zinc finger DHHC-type palmitoyltransferase 21)
- ZDHHC22 (zinc finger DHHC-type palmitoyltransferase 22)
- ZDHHC23 (zinc finger DHHC-type palmitoyltransferase 23)
- ZDHHC24 (zinc finger DHHC-type containing 24)
- ZDHHC3 (zinc finger DHHC-type palmitoyltransferase 3)
- ZDHHC4 (zinc finger DHHC-type palmitoyltransferase 4)
- ZDHHC6 (zinc finger DHHC-type palmitoyltransferase 6)
- ZDHHC7 (zinc finger DHHC-type palmitoyltransferase 7)
- ZDHHC9 (zinc finger DHHC-type palmitoyltransferase 9)

Further genes annotated to more specific terms (13):
- CPT1A (carnitine palmitoyltransferase 1A)
- SPTLC1 (serine palmitoyltransferase long chain base subunit 1)
- YKT6 (YKT6 v-SNARE homolog)
- KMT2C (lysine methyltransferase 2C)
- CPT1B (carnitine palmitoyltransferase 1B)
- SPTSSA (serine palmitoyltransferase small subunit A)
- LRAT (lecithin retinol acyltransferase)
- GLUL (glutamate-ammonia ligase)
- CPT2 (carnitine palmitoyltransferase 2)
- ZCCHC4 (zinc finger CCHC-type containing 4)
- SPTLC2 (serine palmitoyltransferase long chain base subunit 2)
- SPTLC3 (serine palmitoyltransferase long chain base subunit 3)
- CPT1C (carnitine palmitoyltransferase 1C)
